Set: Sulfinpyrazone
Species: Homo sapiens
Database: Harmonizome dataset CTD Gene-Chemical Interactions
Description: A pyrazolidine that has formula C23H20N2O3S. (Chemical Entities of Biological Interest Ontology, CHEBI_9342)
Link: http://ctdbase.org/detail.go?type=chem&acc=D013442
Set type: chemical
Association: gene-chemical associations by manual literature curation
Measurement: association by literature curation

Genes (11):
- ABCB11 (ATP binding cassette subfamily B member 11)
- ABCC1 (ATP binding cassette subfamily C member 1 (ABCC1 blood group))
- ABCC2 (ATP binding cassette subfamily C member 2)
- CYP2B6 (cytochrome P450 family 2 subfamily B member 6)
- CYP2C8 (cytochrome P450 family 2 subfamily C member 8)
- CYP2C9 (cytochrome P450 family 2 subfamily C member 9)
- CYP3A4 (cytochrome P450 family 3 subfamily A member 4)
- GSTM1 (glutathione S-transferase mu 1)
- GSTP1 (glutathione S-transferase pi 1)
- NR1I2 (nuclear receptor subfamily 1 group I member 2)
- SLC22A12 (solute carrier family 22 member 12)
